# SLC16A3

Organism: Homo sapiens
Source: miEAA, NPInter precursor

microRNAs (3):
hsa-mir-107, hsa-mir-6838, hsa-mir-98
